microRNA set: pyrimidine dimer repair by nucleotide-excision repair (GO:0000720)
Species: Mus musculus
Database: miEAA, GO Annotations indirect mature

microRNAs (14):
- mmu-miR-138-5p
- mmu-miR-146b-5p
- mmu-miR-17-5p
- mmu-miR-195a-5p
- mmu-miR-199a-5p
- mmu-miR-200a-3p
- mmu-miR-204-5p
- mmu-miR-217-5p
- mmu-miR-22-3p
- mmu-miR-223-3p
- mmu-miR-29b-3p
- mmu-miR-34a-5p
- mmu-miR-7b-5p
- mmu-miR-9-5p
